Organism: Homo sapiens
Source: Harmonizome dataset DGIdb Drug Targets 2026
Set type: drug
Association: protein-drug associations by data aggregation and curation
Measurement: association by data aggregation

Genes (11):
PLTP, XRCC1, APOB, CCN2, CCND1, CXCR2, DDIT3, GSTP1, TGFB1, MAPK8, BCL2

Gene list: D-ALPHA-TOCOPHEROL
Link: https://dgidb.org/results?searchType=drug&searchTerms=D-ALPHA-TOCOPHEROL
